Organism: Homo sapiens
Source: Enrichr library GeDiPNet 2023
Set type: genes associated with a disease
Resource: http://gedipnet.bicnirrh.res.in/

Genes (315):
CYP2C8, NPHS2, GSTP1, SLC22A1, ALDOB, CD36, CAVIN1, AGTR1, MAPKBP1, MTHFR, INVS, DLGAP2, OSGEP, INO80, TMEM216, PIP5K1B, STOX1, SYNE2, SIX2, PARP1, LAMB2, ACADL, SMPD1, PDXDC1, SV2B,
GSN, ADA2, CDKN1A, SOX18, IGF1, OCRL, PDX1, DAB2, NPHP4, CEP120, NLRP3, AOC3, SLC22A16, ARHGDIA, COQ8B, FBN1, GCKR, SLC12A3, HNF4A, ACKR3, FLT1, RGN, BCAS3, FN1, SLC7A9,
NOD2, SCNN1A, DYNC2H1, CFH, RASAL1, C9, TMEM258, CYP3A5, CPS1, TFF3, NUP93, LAGE3, CLU, NFE2L2, MKS1, SHROOM3, WNK1, ACE, SLC47A1, SLC22A2, TMEM237, CALB1, ZNF423, SLC7A7, TPRKB,
NOS2, NUP160, LRP2, SEC61A1, SH2B1, NGF, NPHP1, MMP20, CEP290, THAS, B2M, TRPC6, APRT, AGT, CISD2, RETN, CYBB, PAX2, NPHP3, TMEM229B, PLXDC2, IFT54, CST3, APOA1, LEPR,
WDR19, NPR1, PLCE1, EGF, PSMB8, PCSK5, GLIS2, SOD2, ADRA1B, SCNN1B, HLA-DPB2, RRM2B, RPGRIP1L, SLC6A13, NAT8, WDR72, CLDN19, SLC26A4, DYNC2I1, HNF1A, UBE2Q2, SAA1, TFDP2, CLDN16, SCNN1G,
CSF3, WDR37, LINC01723, MMACHC, NPHS1, CD151, FABP4, PTGS2, COL4A3, DSTYK, EPO, HNF1B, AHI1, CDK12, EIF2AK3, IQCB1, TMEM67, FBXL20, WT1, HOXA11, PPARA, COL4A5, ASPG, APOL1, DNAH17,
MIR21, DZIP1L, DYNC2I2, FGA, FADS2, MIR192, GRIP1, ELOVL2, DGKE, WAS, WIPF1, LCN2, MXI1, HAVCR1, CEP164, GATA3, IL19, CTNS, PKD2L1, MAFB, GLA, INS, ANLN, AGPAT2, TMEM138,
FAN1, SLC16A9, SLC13A3, KL, ALAD, YWHAE, NR4A1, ACTA2, PRODH, CCND1, MPO, THG1L, NUP133, FOXI1, BNC2, PPARG, RAD51C, NQO1, MT2A, SCARB2, PRDX1, PAFAH1B1, SGK1, ALMS1, ANXA1,
MYO1E, NUP85, PAX4, SPP1, PRKAG2, ACADS, IFT122, NUP107, FOS, WDR73, CFHR5, KCNJ10, HOXD11, EDN1, FADS1, TTR, CAV1, WDR4, TTC21B, UMOD, FGF2, OTOGL, CORIN, COL4A1, CEL,
MYH9, DCDC2, DACH1, HPRT1, PDE4D, CASP1, BSCL2, IL33, HORMAD2, IFT80, ATXN2, MMUT, TRIM25, DYNC2LI1, APPL1, KLF11, CEP83, CC2D2A, CTSD, THEM4, TP53RK, GATM, CDK20, NTAN1, SPARC,
CLCN5, IL1RN, BLK, CFAP418-AS1, TERT, IFT172, HIC1, CNNM2, NEUROD1, LINC01804, ALB, REN, ALG1, PTPRN2, AOC1, MUC1, PKD2, IFT140, VIPAS39, COL7A1, ABCC8, DNAJC16, DNAJB11, DOK6, WFS1,
MT4, MEFV, POMC, TMEM231, KIRREL2, KYNU, PKD1, NEK8, TREX1, SDCCAG8, LYZ, SLC34A1, LMX1B, CERS4, LZTFL1, COL4A4, AGXT, TFAP2A, IGF2R, PYCARD, CTF1, RBP4, TMEM126B, MIR1908, SGPL1,
KCNJ11, TBC1D8B, WNT4, VPS33B, XPNPEP3, TGFB1, SARS2, SLC13A5, INPP5E, FAM20A, ALMS1P1, MYRF, ZNF618, GCK, NUP205

Set: Kidney Disease
